GO term: regulation of long-term neuronal synaptic plasticity
Species: Homo sapiens
Database: Gene Ontology annotations
Description: A process that modulates long-term neuronal synaptic plasticity, the ability of neuronal synapses to change long-term as circumstances require. Long-term neuronal synaptic plasticity generally involves increase or decrease in actual synapse numbers.
Identifier: GO:0048169
Parent terms: is a regulation of neuronal synaptic plasticity
Child terms with annotated genes: positive regulation of long-term neuronal synaptic plasticity (8)
Aspect: biological process
Evidence codes: IBA biological aspect of ancestor; IEA electronic annotation; IGI genetic interaction; ISS sequence or structural similarity; TAS traceable author statement

Genes annotated directly (11):
- APP (amyloid beta precursor protein): involved in, IGI with ComplexPortal:CPX-1134 (occurs in Ammon's horn) PMID:23921129
- CAMK2B (calcium/calmodulin dependent protein kinase II beta): involved in, TAS PMID:18817731
- DLG4 (discs large MAGUK scaffold protein 4): involved in, ISS
- DRD2 (dopamine receptor D2): involved in, ISS
- NETO1 (neuropilin and tolloid like 1): involved in, ISS; IEA
- RAB11A (RAB11A, member RAS oncogene family): involved in, IEA
- RAB5A (RAB5A, member RAS oncogene family): involved in, IBA
- RAB8A (RAB8A, member RAS oncogene family): involved in, IEA
- SYNGR1 (synaptogyrin 1): involved in, ISS; IEA
- SYNPO (synaptopodin): involved in, IEA
- SYP (synaptophysin): involved in, ISS; IEA

Complexes and other annotated entities (1):
- Amyloid-beta protein 42 oligomeric complex: involved in, IGI with APP (occurs in Ammon's horn) PMID:23921129

Further genes annotated to more specific terms (8):
- FMR1 (fragile X messenger ribonucleoprotein 1)
- FXR1 (FMR1 autosomal homolog 1)
- FXR2 (FMR1 autosomal homolog 2)
- GRM5 (glutamate metabotropic receptor 5)
- KIT (KIT proto-oncogene, receptor tyrosine kinase)
- NEURL1 (neuralized E3 ubiquitin protein ligase 1)
- NPTN (neuroplastin)
- SHANK3 (SH3 and multiple ankyrin repeat domains 3)
